# vitelliform macular dystrophy 3

Organism: Homo sapiens
Source: GenCC gene-disease validity submissions

Genes (1):
- PRPH2 (peripherin 2): strong (autosomal dominant, Labcorp Genetics (formerly Invitae)) PMID:8485576 PMID:9279751

Identifier: MONDO:0024561
